Organism: Saccharomyces cerevisiae S288C
Source: Gene Ontology annotations
Aspect: biological process
Evidence codes: IBA biological aspect of ancestor; IDA direct assay; IEA electronic annotation; IMP mutant phenotype; ISS sequence or structural similarity

Genes annotated directly (8):
- YPL088W (aldo-keto reductase superfamily protein): involved in, ISS PMID:10572264
- AAD15 (putative aryl-alcohol dehydrogenase): involved in, ISS PMID:10572264
- AAD4 (putative aryl-alcohol dehydrogenase): involved in, ISS PMID:10572264
- AAD14 (putative aryl-alcohol dehydrogenase): involved in, ISS PMID:10572264
- AAD3 (putative aryl-alcohol dehydrogenase): involved in, ISS PMID:10572264
- AAD10 (putative aryl-alcohol dehydrogenase): involved in, ISS PMID:10572264
- ADH6 (NADP-dependent alcohol dehydrogenase): involved in, IDA PMID:11742541
- HFD1 (hexadecenal dehydrogenase): involved in, IMP PMID:22633490; IEA; IBA

Further genes annotated to more specific terms (38):
- ACO1 (aconitate hydratase ACO1)
- ACO2 (aconitate hydratase ACO2)
- AGX1 (alanine--glyoxylate transaminase)
- BUD16 (putative pyridoxal kinase BUD16)
- BUD17 (putative pyridoxal kinase BUD17)
- CIT2 (citrate (Si)-synthase CIT2)
- DAL7 (malate synthase DAL7)
- FDH1 (formate dehydrogenase (NAD+))
- GLO1 (lactoylglutathione lyase GLO1)
- GLO2 (hydroxyacylglutathione hydrolase GLO2)
- GLO4 (hydroxyacylglutathione hydrolase GLO4)
- GOR1 (glyoxylate reductase)
- HSP31 (glutathione-independent methylglyoxalase)
- HSP32 (glutathione-independent methylglyoxalase family protein)
- HSP33 (glutathione-independent methylglyoxalase family protein)
- ICL1 (isocitrate lyase 1)
- LEU2 (3-isopropylmalate dehydrogenase)
- MDH2 (malate dehydrogenase MDH2)
- MDH3 (malate dehydrogenase MDH3)
- MLS1 (malate synthase MLS1)
- NQM1 (sedoheptulose-7-phosphate:D-glyceraldehyde-3-phosphate transaldolase NQM1)
- PDX3 (pyridoxamine-phosphate oxidase PDX3)
- RKI1 (ribose-5-phosphate isomerase RKI1)
- RPE1 (ribulose-phosphate 3-epimerase RPE1)
- SFA1 (bifunctional alcohol dehydrogenase/S-(hydroxymethyl)glutathione dehydrogenase)
- SNO1 (putative pyridoxal 5'-phosphate synthase)
- SNO2 (putative pyridoxal 5'-phosphate synthase)
- SNO3 (putative pyridoxal 5'-phosphate synthase)
- SNO4 (glutathione-independent methylglyoxalase family protein)
- SNZ1 (pyridoxine biosynthesis protein SNZ1)
- SNZ2 (pyridoxine biosynthesis protein SNZ2)
- SNZ3 (pyridoxine biosynthesis protein SNZ3)
- TAL1 (sedoheptulose-7-phosphate:D-glyceraldehyde-3-phosphate transaldolase TAL1)
- TKL1 (transketolase TKL1)
- TKL2 (transketolase TKL2)
- TPI1 (triose-phosphate isomerase TPI1)
- YGR017W (uncharacterized protein)
- YJL068C (S-formylglutathione hydrolase)

GO term: aldehyde metabolic process
The chemical reactions and pathways involving aldehydes, any organic compound with the formula R-CH=O, as carried out by individual cells.
Identifier: GO:0006081
Synonyms: aldehyde metabolism; alkanal metabolic process; alkanal metabolism
Parent terms: is a metabolic process
Child terms with annotated genes: methylglyoxal metabolic process (7); glyceraldehyde-3-phosphate metabolic process (7); furaldehyde metabolic process (2); pyridoxal 5'-phosphate metabolic process (10); aldehyde biosynthetic process (11); aldehyde catabolic process (13); formaldehyde metabolic process (3); glyoxylate metabolic process (11)
